Gene set: Enriched by TF
Species: Homo sapiens
Database: Enrichr library Enrichr Users Contributed Lists 2020
Set type: gene lists contributed by users
Resource: https://maayanlab.cloud/Enrichr

Genes (1344):
RBM26, TOP1, ACD, HNRNPK, CDT1, HMGXB3, ATAD5, ZHX2, DDX18, RNGTT, SYNE1, HMMR, PELI1, SETX, ZBTB9, SNW1, FOXO1, AKAP9, PWP2, CCDC137, PHF12, ZNF628, URB2, TCEA1, TAF1L,
RBM17, RBM33, MKI67, SMPD4, HNRNPCL4, ATL3, MFN1, INTS10, WTAP, CDKN2AIP, DCP2, ZNF865, CISD2, PHF2, ANO10, ZKSCAN8, MNAT1, SUZ12, ZBTB48, REXO4, ZDBF2, DDX47, BBX, ZMYM4, METTL14,
MBNL2, DNMT1, LENG8, PARP14, TMX4, KAT8, JUND, MARF1, MYO7A, BRWD3, ZNF827, RBM27, AAAS, PRPF38A, JADE2, DCAF13, USE1, HNRNPA3, MAD1L1, RIF1, ZHX1, HIVEP1, SPCS3, NSD1, BCORL1,
DNAJA2, KANSL2, RASA4, ARID5B, CACTIN, CCNB2, NHP2, KMT2B, TBL1Y, SLU7, OFD1, NUP62, NUP88, ZNF451, SIN3B, SYMPK, POLDIP3, ICE2, ZKSCAN3, PRDM10, NXF1, EP300, RBBP6, CENPV, ZFPL1,
HMOX2, RAD54B, ZNF771, DCP1A, CMSS1, TIAL1, KIF18A, KRI1, SENP6, PNPLA7, KDM5A, TIGD2, NCOA5, CBLL2, UBA52, IRF2BP1, PARN, ZC3H18, KIF18B, MSL2, OARD1, DDX46, TARDBP, PRC1, ZNF318,
ZNF22, NIPBL, CIRSR, CENPH, RRP15, HMGXB4, SRSF5, ANKRD12, PTBP3, METTL3, TRIM27, DAXX, TADA3, DYNC1LI2, ZBTB2, ANLN, HNRNPC, DERPC, INTS3, BAZ2A, SLC25A23, DDX12P, SUV39H1, AIM2, KDM6B,
PZP, CCDC88C, CEP350, RECQL, KAT2A, ASXL2, DEK, CBX4, SPTY2D1, RSBN1, PHF1, ATAD2, CLSPN, GTF2IRD1, SERBP1, CASP8AP2, SWT1, CENPF, SKI, NEK7, UTP14C, MLLT3, KMT2A, DDX59, ZC3H4,
SAFB, CAAP1, NUSAP1, GLYR1, PRKAR2A, USP36, LUC7L, STRN4, ZNF574, RBM6, MCM3AP, GTF2F2, SRFBP1, DYRK1A, ZNF394, SRSF4, GTF3C4, BAK1, RCOR3, TAF3, LUC7L3, PHF3, FAM193A, CEP104, KIF2A,
KIFC1, TSHZ1, CHAF1A, ARHGAP30, G2E3, TEX10, ADD1, NOL6, NSMCE1, CLK3, EHD4, SMCR8, QRICH1, GLE1, CPSF7, GTF2H1, SRCAP, TAF6L, S100PBP, ZSCAN26, PCBP2, ATF7IP, TSR1, CUX1, AQR,
NSUN5, FOXM1, LRWD1, RAB27A, RCL1, DDB2, RNF123, CDC5L, LMO7, JMJD1C, MSL1, REST, PHAX, FBXL19, SIGIRR, SRSF6, SOS1, SMARCA4, FN1, EXOSC5, TMEM131, COX4I1, PRR12, USP48, FBXO28,
WDR3, NFRKB, IRF8, TOE1, KDM6A, CALM1, MCM9, TRIM35, TERF1, ATL2, DDX1, DIAPH3, CDC40, PATL1, L3MBTL3, MDN1, ZCCHC8, WDHD1, PRDM2, BCOR, BRPF3, TAF5L, CDC73, WDR74, HMG20B,
SSB, ABLIM1, EZH2, RTTN, HCFC1, DES, TEX30, FOXP3, MIA3, FBXL20, NOC2L, ZNF280C, CSTF2T, NCAPH2, NCAPD2, DSN1, SEH1L, GZF1, RTF1, E2F4, ZC3H14, ANXA1, SUPT20H, TOX4, GTF2IRD2B,
TERF2, CCAR1, UHRF1, HNRNPH3, FRG1, MBD3, DDX49, RPS19BP1, RUNX3, NUP85, KANSL3, NRDE2, CBLL1, VEZT, INTS12, RPL38, NUP155, RBM10, RNF168, ESCO1, PARP1, ZMYM2, CEP120, MCM10, DHRS7,
GATAD2B, CCNK, E2F2, ZNF638, EBNA1BP2, SPTAN1, NSRP1, CWF19L1, WDR5, AKNA, MGA, ITPRIP, SP140L, HIVEP2, SMARCC2, ERCC3, IL2RA, MED26, LRRC41, SUV39H2, WDR43, MED16, SLAIN2, NEIL3, RECQL4,
N4BP2L2, ICE1, SENP7, HAUS5, ABCB8, EDC4, SUDS3, DDX52, RAD51AP1, SMC3, BLM, TSLIG3B, PDCD11, JADE3, DFFB, ZKSCAN4, TRAF3IP3, RPL24, SAP130, RPS6KA4, HMGN5, ZNF445, DEAF1, CKAP2L, ZFP1,
CCP110, ORC4, CXXC1, FOXK1, NOP58, ZNF512, NCOA6, APTX, UBN2, DBR1, HMGB2, ZNF260, ADNP, MBD2, CPAP, UBTF, BRIP1, ZNF276, SCAF8, LYAR, CABIN1, RNF216, EPC1, REXO1, PCED1B,
HP1BP3, CPSF3, PHF10, METAP1, RBBP8, ZNF639, TLK1, NFIC, TNS3, WRN, BHLHE40, COIL, BRD3, PCF11, ZXDC, NIFK, TAF4B, HEXIM1, IPO9, DHRS1, ARID2, SH3BP1, CEP170, CBX8, RNF2,
TAF15, BCLAF1, TPX2, FUBP1, ARHGAP11A, TOP3B, CENPT, CAST, PPP1R8, PCBP1, PPIG, RNPC3, RFXAP, LIG3, PRDM15, LMNB2, CHD4, RP9, CRTC3, KAT5, HNRNPCL2, ZNF608, SLTM, TTF1, PRKCB,
DHRS13, MYNN, HNRNPR, CHD3, NUP214, RLF, FANCA, CEP44, PPIL4, ZMYM5, BACH2, TRIM21, MTFR1L, TXNDC11, FOXP1, GTF2IRD2, NUP160, CTR9, IRF2BPL, PCM1, MYO1E, PURA, RAD54L, DNAJA1, FOXO3,
ZC3H6, ZBTB17, CBFA2T2, PCGF6, ZBTB40, BRAP, FNDC3A, RSL1D1, MIS18BP1, ZBTB14, RFX1, ATXN7, BAG1, SNAPC1, ZMYND8, ZBTB1, GRAP2, KDM2A, WDR46, RSBN1L, SMARCC1, TBL1XR1, CPSF6, RUNX1, PDS5B,
SMCHD1, BRPF1, TET3, THRAP3, ATAD2B, RNF220, SNX19, TOPBP1, ELK4, LMNB1, UTP14A, ZNF24, HELQ, TPR, TMEM209, ZNF687, GNL2, FAM76B, DDX23, MAU2, MEPCE, UTP20, KHSRP, PRPF3, MCPH1,
TRIM33, NOP56, DNAJA3, POLR1A, INO80D, ZCCHC9, SF1, GTPBP4, SETD1A, SRRM2, THAP11, KDM4A, CTCF, CLK1, IFT80, NSMCE4A, CWC25, CIT, NUP153, RBBP7, IRF4, SAFB2, LARP7, INO80B, SF3A1,
ERCC5, EMG1, TATDN2, CHD1, ZNF746, RPF2, FOXN3, SHPRH, BRCA2, POM121B, RBMX2, LEMD3, CRIP1, HNRNPL, PRDM5, MCRS1, BPTF, RTEL1, HNRNPCL1, AKAP8, RBM14-RBM4, POP1, CHAF1B, CSTF3, YLPM1,
DDX11L8, SCAF4, MLLT6, ATR, NACC1, SEC62, EHMT2, CHD7, SUPT7L, ZSCAN21, DHX37, BAG5, RFX5, MED1, NCAPD3, ZFC3H1, ANKRD11, GATAD2A, FTSJ3, HCFC2, SUN1, SRRT, U2AF1, TICRR, KIF20A,
NIN, ZNF609, ZKSCAN1, ZNF629, CEP192, ZRANB2, TCERG1, INTS5, PHF6, RXRA, PAK1IP1, POGZ, DENND2A, ZBTB7A, SNAPC4, BRCA1, UTP18, SNRNP70, CEP128, ODF2, MPHOSPH10, NDC80, RREB1, ARID4A, RBM14,
TDG, NUP50, TRPM2, ANKLE2, ZNF518A, BAZ1A, FANCI, RRP8, MBIP, RBM12, LRIF1, INTS8, RAD54L2, ZNF148, CDCA2, BOD1L2, THOC7, PYHIN1, EMSY, PHC1, ARID1B, ACSL5, NKRF, INTS2, ZNF48,
FOXN2, SAP30BP, NRF1, RSF1, SIK3, LRP2, CREBBP, HTATSF1, PPM1D, CPSF4, C5, CWF19L2, MYO19, CDK7, PATZ1, PAXBP1, CROCC, BAP1, PFKFB2, CKAP2, XAB2, CDK5RAP3, GOLGA3, RBMX, MED15,
DNMT3A, MYBL2, YEATS2, SETD1B, GPATCH4, HELLS, KIF22, AKT2, SETDB2, NOP2, CCNT1, ZBTB4, TRMT6, PAF1, TOP3A, ZNF507, ASXL1, SMARCD1, CELF2, ZNF329, MSH2, ZNF653, SLX4, HAUS6, DHX34,
CHD8, E4F1, RBM15, RAD21, CEP95, DDX21, GPATCH8, ATXN1L, STRN, PDZD8, CMAS, PNN, WDR33, LDB1, PPP1CB, VPS72, WAC, NOL8, PHF21A, TOR1AIP1, KDM1B, TLE3, ZNF281, RBM39, L3MBTL2,
DDX56, LUC7L2, BCL9L, USP42, ANAPC7, ZFR, ACTR5, ORC2, ISG20L2, TOMM34, SENP1, TMX1, MED17, U2AF2, NOL11, MBD4, MMS22L, SMC5, NONO, RBM4B, VRK1, KLF13, ZMIZ1, HNRNPF, U2SURP,
PDCD7, FUS, GABPA, SRSF1, CHTF8, ZBED6, TAF1, SPICE1, ZZZ3, SYNE3, ELF1, AHCTF1, GNL3, RBM22, PDLIM4, MLLT1, MED14, GTF3C5, ZHX3, EWSR1, TLK2, STAG1, ZNF668, TTC14, ORC5,
GAR1, BANP, MPHOSPH9, ZFAT, TLE1, YTHDC1, PRPF38B, CDCA8, MBD1, NVL, HIVEP3, RBM28, BDP1, CDK19, ING3, TFIP11, SF3B2, TOP2B, PTBP1, MYBBP1A, ZNF592, CKAP5, SRBD1, HNRNPU, CCDC86,
FAM76A, TAPBPL, BOD1, PMS2, SREBF2, WDR76, INTS1, JUNB, TBL3, BRWD1, SMARCD2, RBM19, NR1H2, VAPB, ESCO2, KANSL1, GTF3C3, BEND3, RFC1, FKBP8, BRD4, CPSF2, USP3, PRPF40A, RBM45,
MLLT10, MTA1, OGT, HNRNPDL, NUP188, NCOR1, DDX5, ZNF800, SF3A3, TOPORS, HNRNPAB, ODR4, POLD3, SMARCB1, RRBP1, LEO1, NOL7, TDP1, HDGF, MED12, URB1, DDX54, STAG2, PHF14, MDC1,
TRIM28, KDM3A, TADA2B, ORC1, BRIX1, SETDB1, SFSWAP, CENPU, STIM2, RALY, SLMAP, EPSTI1, ZNF335, ZFX, IKZF4, HEMGN, SAMD1, BOP1, PRR14, KIF2C, MLXIP, EZH1, NOSIP, ATXN7L1, NCAPG2,
PROSER1, ATRIP, NUP98, SRSF7, RBM15B, SP3, CDK11A, NR1D2, KHNYN, MEF2D, EXOSC3, CREB1, NCOA3, CD2BP2, KDM5B, RINT1, ZFP91, TMPO, PTCD2, VEZF1, RFX7, MED13, FHL3, HDAC1, CIZ1,
PHF8, SLX4IP, PFKFB3, SUPT6H, MAZ, BMS1, SPDL1, ETS1, GPATCH1, ZC3H13, CDK13, DPF2, CALCOCO1, CLASP2, ATAD1, PSIP1, ZMIZ2, RACGAP1, USP7, RTN4, ERCC6, CSRP1, UIMC1, SART1, DNTTIP2,
GNL3L, NRIP1, HNRNPA0, RCC2, RANBP2, TINF2, EED, CHERP, GPKOW, SP100, GAS2L3, HDAC3, PARP2, USP32, MIOS, LIN54, LPCAT4, THOC1, GMEB2, KTN1, CEP68, TOP2A, JADE1, ACTR8, SETD2,
IVNS1ABP, RPP38, SYNE2, KDM7A, ARID5A, NPAT, UBN1, SP1, POT1, SMC4, SRSF3, UVSSA, MED23, ZSCAN25, HDLBP, SNRPB2, ZBTB45, GATA3, TLE4, WDR70, USP6, RERE, ANXA13, SP140, DDX11,
POM121C, YY1AP1, SIRT7, LIMK2, ELL, SURF6, UTY, MIB1, GTF2E1, NBAS, PMS1, ATP2A1, MAP4, MIER1, IRF2BP2, GRAMD1A, CHD9, AURKB, MSANTD2, CPSF1, MTA3, NCF1, EP400, PLEC, PIAS4,
GRAMD4, CSTF1, ZNF512B, TADA1, ZBTB11, BCL3, VRK2, RRP36, CEP250, CHD1L, THOC2, RNF20, PGRMC2, DIDO1, CEP57, TIA1, INTS6, LAS1L, PRP4K, MBNL3, ATM, ECT2, EIF4ENIF1, CDK5RAP2, PBRM1,
CENPI, ALMS1, CBX3, ZMYM3, NUFIP1, YY1, NCF1C, TERF2IP, AUP1, KAT7, CIC, DMAP1, RAD50, NUP43, RFC2, ZGPAT, NELFA, PHC3, CEP152, SMARCA2, PLK1, SMC6, DDX42, SUGP2, ZMYND11,
HMGB1, DDX31, ARL6IP6, RECQL5, FBXO38, RBL2, RCOR1, CENPO, SETD5, SIN3A, RHOT2, NEIL1, JARID2, MSH3, ZSCAN29, SP110, PDS5A, AFF3, SMARCA5, FIP1L1, ATF7, NOM1, MTSS1, TRIP12, BRD8,
KMT2D, IKZF1, KDM3B, BAZ1B, KDM4B, NCF1B, CSNK2A2, RPRD2, EDC3, WIZ, ZBTB33, NUMA1, HNRNPD, ZNF319, DDX51, KAT2B, PCGF2, RAD18, CSTF2, CHD6, PHIP, ADNP2, THOC6, BCL11B, MACF1,
VRK3, KCTD18, DOT1L, NSUN5P2, STRN3, PHF20L1, ABT1, PCIF1, SFPQ, CBX5, MTA2, RRP1B, IMMT, TRIM8, C2CD3, NSMCE2, BARD1, RBAK, RNASEH2B, PIAS1, EIF4B, SP2, GMEB1, SCAF11, PCID2,
ZEB1, ATRX, CDKAL1, CYB5A, MBTD1, SMARCE1, NBN, KMT2E, MTBP, ELAVL1, ASH1L, CDCA7L, FAN1, SPEN, FOXP4, CGGBP1, RBM5, CDK11B, XRN2, DDX50, CHAMP1, KRT33A, IKZF3, RBPJ, PHF23,
PRPF18, MNDA, NPM1, TRRAP, HIRIP3, PIK3C2B, DDX24, ZBTB35, TAF5, CWC22, USP1, ARID1A, PHC2, RANGAP1, TBL1X, UHRF2, FIZ1, CENPC, ZFP64, SUGP1, ZBTB38, VDAC3, RNF40, GTF2I, MORC3,
SFMBT1, DDX17, CREM, KIF20B, BACH1, BUD31, AFF1, MICAL2, ZNHIT6, STK10, RABEP2, RNPS1, HAUS7, IK, JUN, AKAP8L, EME1, BRD2, DENND2D, FAF2, DNMT3B, KIF23, EHMT1, BRD7, KIN,
CTBP1, SMC2, SNRPA1, AGGF1, MTF2, MPHOSPH8, POM121, CTDSPL2, DNTTIP1, GTF2B, ACIN1, MECP2, PPIL2, KDM2B, DHX15, KDM4C, RAI1, CDK12, RING1, HNRNPM, SATB1, SOAT1, TCOF1, CEBPZ, VIM,
KHDRBS1, EPC2, E2F3, BRF1, DDX27, ZC3H11B, ZNF326, NOC4L, FOXK2, SCAF1, NR2C2, PAXIP1, ZDHHC6, ORC6, GTF3C1, TMEM71, FEN1, KMT2C, INCENP, VAPA, DUS1L, HLTF, COG1, GTF3C2, RMDN3,
ORC3, NR2C1, KAT6A, TRERF1, PPP1R10, ZNF143, CEP135, RASA4B, ZFP62, NUCLEOLIN, DDX41, SMURF2, DNAJC9, MPP7, BRD1, NME7, DDX10, SUMO1, FBRS, ZBTB21, XPC, HDAC2, IKZF2, MPG, NMNAT1,
SIRT6, KAT6B, CEP131, ZC3H11A, DENR, SNRPA, SMARCAD1, SMC1A, IWS1, GSE1, ASH2L, ATP2A2, GON4L, MTCH2, RBBP4, SON, NCAPH, PLEKHF2, CHD5, PAPOLG, RDH11, NOC3L, SRSF10, CNTRL, ALKBH5,
CCDC15, TRIM24, ATF2, MNS1, AMMECR1L, POLR1E, FNBP4, TRPS1, FOXJ3, SPAST, BRD9, GIMAP1, RBM34, FUBP3, AGL, PHRF1, NCOR2, RNF169, SBF2, PTPN1, ELF2, STRIP1, EXOSC10, CHD2, ZBTB7B,
PSPC1, SLAIN1, RPS6KB2, TAF6, AHDC1, SRSF11, HBP1, MED13L, ZC3HC1, CDCA5, XRCC1, MATR3, ZCCHC4, GOLGB1, TGFBI, PCNT, TBL2, HNRNPA2B1, RBM25
